# Natural killer cell, Pancreas

Organism: Homo sapiens
Source: CellMarker 2.0
Tissue: Pancreas
Condition: normal

Marker genes (1):
- KLRB1 (killer cell lectin like receptor B1): reported as CD161; experiment (PMID 33952672)

Cell Ontology: CL:0000623
Papers: A subset of cytotoxic effector memory T cells enhances CAR T cell efficacy in a model of pancreatic ductal adenocarcinoma. Science translational medicine 2021 (PMID 33952672)
